GO term: synaptic receptor adaptor activity
Species: Sus scrofa
Database: Gene Ontology annotations
Description: The binding activity of a molecule that provides a physical support bridging a synaptic signaling receptor and a downstream signaling molecule.
Identifier: GO:0030160
Parent terms: is a signaling receptor complex adaptor activity
Aspect: molecular function
Evidence codes: IBA biological aspect of ancestor; IEA electronic annotation

Genes annotated directly (2):
- HOMER2 (homer scaffold protein 2): enables, IEA
- SHANK1 (SH3 and multiple ankyrin repeat domains 1): enables, IBA; IEA
